Phenotype: decreased bipolar index
Species: Schizosaccharomyces pombe
Database: PomBase single-locus phenotype annotations
Description: A cell population phenotype in which the bipolar index is lower than normal. The bipolar index is the proportion of the population undergoing bipolar growth at any given time.
Identifier: FYPO:0003535
Synonyms: decreased number of cells undergoing bipolar growth; reduced bipolar index
Parent terms: is a cell population phenotype; is a abnormal phenotype

Genes whose perturbation gives this phenotype (31):
- cdk11 (Cdk11-cyclinL compex kinase subunit Cdk11): cdk11delta (deletion, microscopy) PMID:20501954
- cdr1 (serine/threonine protein kinase (NIM1 family) Cdr1/Nim1): cdr1delta (deletion, microscopy) PMID:20501954
- fic1 (contractile ring-membrane anchor Fic1): fic1delta (deletion, microscopy) PMID:23093943
- gef1 (RhoGEF for Cdc42 (Gef1)): gef1delta (deletion, microscopy) PMID:31719163
- gsk3 (serine/threonine protein kinase Gsk3): gsk3delta (deletion, microscopy) PMID:20501954
- hal4 (serine/threonine protein kinase Hal4): hal4delta (deletion, microscopy) PMID:20501954
- kin1 (MARK/PAR-1 kinase Kin1): kin1delta (deletion, microscopy) PMID:20501954
- lkh1 (dual-specificity): lkh1delta (deletion, microscopy) PMID:20501954
- mkh1 (MEK kinase (MEKK) Mkh1): mkh1delta (deletion, microscopy) PMID:20501954
- pck1 (protein kinase C (PKC)-like Pck1): pck1delta (deletion, microscopy) PMID:20501954
- pck2 (protein kinase C Pck2): pck2delta (deletion, microscopy) PMID:20501954
- pek1 (MAP kinase kinase Pek1): pek1delta (deletion, microscopy) PMID:20501954
- pka1 (cAMP-dependent protein kinase catalytic subunit Pka1): pka1delta (deletion, microscopy) PMID:20501954
- pmk1 (MAP kinase Pmk1): pmk1delta (deletion, microscopy) PMID:20501954
- pom1 (DYRK family cell polarity protein kinase Pom1): pom1delta (deletion, microscopy) PMID:20501954
- ppk11 (PAK-like kinase Ppk11): ppk11delta (deletion, microscopy) PMID:20501954
- ppk14 (serine/threonine protein kinase Ppk14): ppk14delta (deletion, microscopy) PMID:20501954
- ppk15 (serine/threonine protein kinase Ppk15): ppk15delta (deletion, microscopy) PMID:20501954
- ppk16 (serine/threonine protein kinase Ppk16): ppk16delta (deletion, microscopy) PMID:20501954
- ppk24 (serine/threonine protein kinase Ppk24): ppk24delta (deletion, microscopy) PMID:20501954
- ppk6 (serine/threonine protein kinase Ppk6): ppk6delta (deletion, microscopy) PMID:20501954
- rgf1 (RhoGEF family guanine nucleotide exchange factor Rgf1): rgf1delta (deletion, microscopy) PMID:19189958; rgf1delta (deletion, microscopy) PMID:16421249
- sck2 (serine/threonine protein kinase S6K family Sck2): sck2delta (deletion, microscopy) PMID:20501954
- spk1 (MAP kinase Spk1): spk1delta (deletion, microscopy) PMID:20501954
- srb10 (mediator complex cyclin-dependent protein kinase subunit Srb10): srb10delta (deletion, microscopy) PMID:20501954
- ssp1 (calcium/calmodulin-dependent (CaMKK) protein kinase Ssp1): ssp1delta (deletion, microscopy) PMID:26575035
- sty1 (mitogen-activated protein kinase Sty1): sty1delta (deletion, microscopy) PMID:20501954
- tea5 (serine/threonine protein kinase Ppk2): tea5delta (deletion, microscopy) PMID:20501954
- wee1 (protein kinase Wee1): wee1delta (deletion, microscopy) PMID:20501954
- wis1 (mitogen-activated protein kinase kinase Wis1): wis1delta (deletion, microscopy) PMID:20501954
- wis4 (MAP kinase kinase kinase Wis4): wis4delta (deletion, microscopy) PMID:20501954
